# Hyperemia

Organism: Homo sapiens
Source: Comparative Toxicogenomics Database

Therapeutic target genes (3):
- ADA (adenosine deaminase): PMID 2502780, 7949234
- CAT (catalase): PMID 10792963
- TAC1 (tachykinin precursor 1): PMID 10564113, 7507874

Marker or mechanism genes (11):
- ADCYAP1 (adenylate cyclase activating polypeptide 1): PMID 8637627
- ADIPOQ (adiponectin, C1Q and collagen domain containing): PMID 12860835
- ADRB1 (adrenoceptor beta 1): PMID 17345787
- AGT (angiotensinogen): PMID 15815331
- BDKRB2 (bradykinin receptor B2): PMID 11837250
- CNR2 (cannabinoid receptor 2): PMID 27611972
- IL1B (interleukin 1 beta): PMID 8846404
- KNG1 (kininogen 1): PMID 11837250
- LIPC (lipase C, hepatic type): PMID 16330034
- NOS2 (nitric oxide synthase 2): PMID 12646421
- PTGS2 (prostaglandin-endoperoxide synthase 2): PMID 11820457

Identifier: MESH:D006940
